# apoptotic mitochondrial changes

Organism: Saccharomyces cerevisiae S288C
Source: Gene Ontology annotations
Aspect: biological process
Evidence codes: IBA biological aspect of ancestor

The morphological and physiological alterations undergone by mitochondria during apoptosis.

Genes annotated directly (1):
- AIF1 (Aif1p): involved in, IBA

Identifier: GO:0008637
Parent terms: is a mitochondrion organization; part of apoptotic process
